Organism: Homo sapiens
Source: Enrichr library Virus-Host PPI P-HIPSTer 2020
Set type: human proteins that interact, or are predicted to interact, with a virus or viral protein
Resource: http://phipster.org/

Genes (56):
- AP2A1 (adaptor related protein complex 2 subunit alpha 1)
- APP (amyloid beta precursor protein)
- ARHGEF4 (Rho guanine nucleotide exchange factor 4)
- ATM (ATM serine/threonine kinase)
- B2M (beta-2-microglobulin)
- BAG3 (BAG cochaperone 3)
- BRCA1 (BRCA1 DNA repair associated)
- CD8A (CD8 subunit alpha)
- CDK2 (cyclin dependent kinase 2)
- CSNK2A1 (casein kinase 2 alpha 1)
- CTNNB1 (catenin beta 1)
- EGFR (epidermal growth factor receptor)
- ENO1 (enolase 1)
- EP300 (EP300 lysine acetyltransferase)
- ERBB2 (erb-b2 receptor tyrosine kinase 2)
- ERBB3 (erb-b2 receptor tyrosine kinase 3)
- EZR (ezrin)
- FLNA (filamin A)
- FN1 (fibronectin 1)
- GRB2 (growth factor receptor bound protein 2)
- GRK2 (G protein-coupled receptor kinase 2)
- HLA-A (major histocompatibility complex, class I, A)
- IGSF8 (immunoglobulin superfamily member 8)
- ITGA4 (integrin subunit alpha 4)
- KIR3DS1 (killer cell immunoglobulin like receptor, three Ig domains and short cytoplasmic tail 1)
- LGALS1 (galectin 1)
- LILRB1 (leukocyte immunoglobulin like receptor B1)
- LILRB2 (leukocyte immunoglobulin like receptor B2)
- MSN (moesin)
- NFKB1 (nuclear factor kappa B subunit 1)
- NPM1 (nucleophosmin 1)
- PFAS (phosphoribosylformylglycinamidine synthase)
- PIK3R1 (phosphoinositide-3-kinase regulatory subunit 1)
- PSMB6 (proteasome 20S subunit beta 6)
- RELA (RELA proto-oncogene, NF-kB subunit)
- SFN (stratifin)
- SQSTM1 (sequestosome 1)
- SRC (SRC proto-oncogene, non-receptor tyrosine kinase)
- STAT1 (signal transducer and activator of transcription 1)
- STAT3 (signal transducer and activator of transcription 3)
- SUMO1 (small ubiquitin like modifier 1)
- SUMO2 (small ubiquitin like modifier 2)
- TARS1 (threonyl-tRNA synthetase 1)
- TERF1 (telomeric repeat binding factor 1)
- TERF2 (telomeric repeat binding factor 2)
- THBS1 (thrombospondin 1)
- TRIM21 (tripartite motif containing 21)
- UBC (ubiquitin C)
- UBD (ubiquitin like modifier D)
- VCAM1 (vascular cell adhesion molecule 1)
- YWHAB (tyrosine 3-monooxygenase/tryptophan 5-monooxygenase activation protein beta)
- YWHAE (tyrosine 3-monooxygenase/tryptophan 5-monooxygenase activation protein epsilon)
- YWHAG (tyrosine 3-monooxygenase/tryptophan 5-monooxygenase activation protein gamma)
- YWHAH (tyrosine 3-monooxygenase/tryptophan 5-monooxygenase activation protein eta)
- YWHAQ (tyrosine 3-monooxygenase/tryptophan 5-monooxygenase activation protein theta)
- YWHAZ (tyrosine 3-monooxygenase/tryptophan 5-monooxygenase activation protein zeta)

Gene set: Norovirus Hu/GII.4/Jiangsu1/2011/CHN major capsid protein
